Organism: Homo sapiens
Source: miEAA, NPInter mature

microRNAs (101):
- hsa-miR-103a-2-5p
- hsa-miR-105-3p
- hsa-miR-107
- hsa-miR-1178-3p
- hsa-miR-1183
- hsa-miR-1208
- hsa-miR-1228-3p
- hsa-miR-1246
- hsa-miR-1265
- hsa-miR-1267
- hsa-miR-1272
- hsa-miR-1283
- hsa-miR-148a-3p
- hsa-miR-148b-3p
- hsa-miR-15a-3p
- hsa-miR-15b-3p
- hsa-miR-16-1-3p
- hsa-miR-181a-3p
- hsa-miR-181b-5p
- hsa-miR-181c-3p
- hsa-miR-181d-5p
- hsa-miR-192-3p
- hsa-miR-194-5p
- hsa-miR-195-3p
- hsa-miR-20b-3p
- hsa-miR-215-5p
- hsa-miR-29a-3p
- hsa-miR-29b-2-5p
- hsa-miR-29c-3p
- hsa-miR-3065-3p
- hsa-miR-30b-3p
- hsa-miR-30c-1-3p
- hsa-miR-3120-3p
- hsa-miR-3121-3p
- hsa-miR-3136-5p
- hsa-miR-3137
- hsa-miR-3148
- hsa-miR-3160-3p
- hsa-miR-3163
- hsa-miR-3168
- hsa-miR-3184-5p
- hsa-miR-3185
- hsa-miR-323a-3p
- hsa-miR-329-3p
- hsa-miR-331-3p
- hsa-miR-33a-3p
- hsa-miR-362-3p
- hsa-miR-374b-3p
- hsa-miR-376a-3p
- hsa-miR-376b-3p
- hsa-miR-377-3p
- hsa-miR-410-3p
- hsa-miR-412-3p
- hsa-miR-423-3p
- hsa-miR-424-3p
- hsa-miR-4251
- hsa-miR-4262
- hsa-miR-4272
- hsa-miR-4277
- hsa-miR-4307
- hsa-miR-4329
- hsa-miR-4330
- hsa-miR-490-3p
- hsa-miR-494-3p
- hsa-miR-495-3p
- hsa-miR-497-3p
- hsa-miR-503-5p
- hsa-miR-504-5p
- hsa-miR-518a-3p
- hsa-miR-527
- hsa-miR-541-3p
- hsa-miR-545-3p
- hsa-miR-548a-5p
- hsa-miR-548b-3p
- hsa-miR-548c-3p
- hsa-miR-548d-3p
- hsa-miR-548h-5p
- hsa-miR-548i
- hsa-miR-548j-5p
- hsa-miR-548n
- hsa-miR-548p
- hsa-miR-548q
- hsa-miR-548t-5p
- hsa-miR-548w
- hsa-miR-550a-5p
- hsa-miR-559
- hsa-miR-561-3p
- hsa-miR-570-3p
- hsa-miR-576-3p
- hsa-miR-577
- hsa-miR-586
- hsa-miR-590-3p
- hsa-miR-603
- hsa-miR-615-3p
- hsa-miR-645
- hsa-miR-646
- hsa-miR-670-3p
- hsa-miR-6838-5p
- hsa-miR-875-3p
- hsa-miR-888-3p
- hsa-miR-938

microRNA set: CDCA4
